ZNF217 (zinc finger protein 217)
Homo sapiens, ChEA3 tissue library, ovary

Content: genes co-expressed with the factor in samples of this tissue

Co-expressed genes (300):
MYO5C, HIP1, REST, DEPTOR, ASRGL1, ESRP1, SPINT1, ERBB3, ESR1, FMR1, DBT, GARIN6, RP11-297K7.1, TPM3P1, KMT2C, CELF6, RPS4XP9, CTC-512J14.5, OLA1P1, NSD1, IGKV2D-24, OR6K1P, RP11-52B19.1, RP11-73B8.2, BRD7P5,
RP11-204K16.1, RPS3AP15, CTA-331F8.1, ZBTB10, RPS17P5, FUNDC2P2, RP11-421N8.1, CHCHD3P1, RP11-20O24.4, PCMTD2, AC015849.14, KRT8P19, MTHFD1P1, DENND11, RP11-432M8.12, RP11-321E2.6, AC009302.2, RP11-57C19.6, AC108479.2, RP1-313L4.4, PRKCI, LGALS12, RPL29P22, NDUFB4P12, MPP7,
RPSAP61, PATJ, SUMO2P4, RP11-216N21.2, RP11-483K5.2, RNF152, RNF111, PTGES3P2, AC012513.4, FAM86LP, RP11-449H3.3, RPS24P13, LINC02694, OR7M1P, AC005740.3, NPM1P31, KCND2, MTATP6P2, IRF2BP2, NACAP8, RALGAPB, EPCAM, RHEX, GOLGA2P5, RP11-33B1.1,
RP5-1050K3.3, RP11-299L17.1, FAM86FP, MEX3B, ATOSA, ZNF623, RP3-445O10.1, SLC34A2, GPR27, EFCAB14, MON2, MAN2A2, APOBEC3H, KCTD12, GALNT4, DYRK2, BCL2L11, TOP1MT, BICRAL, ZFP62, KLHL24, TIMM8AP1, MTX1LP, PARP14, GMPR,
RP11-113C12.4, RP11-302B13.1, NPR1, UBN2, ACOX1, CH507-42P11.1, SP4, ZNF704, PLEKHG4B, NDUFB4P2, ATP9A, BNIP3P22, CH17-124M20.1, MUC16, BLTP3A, KLK7, AKAP19, SCNN1A, AC017081.2, DTX3L, TTC24, PURB, SH3YL1, AVL9, PCMTD1,
FTH1P21, ZNF33A, RAPGEF5, CCNJP2, KIAA1217, HMGB1P41, MCM3AP, ASS1, PLCG2, UTP14C, EIF4BP5, PTPRF, ADORA3, PPIB, LARGE1, KDM7A, RP11-428I12.1, RP11-350E12.5, ADNP, XPR1, AAK1, CHL1, RP13-726E6.2, TBC1D3H, MYLIP,
RPS26P6, KDM3B, ABRAXAS2, PPP4R2, OR2L8, TNFSF13B, PCDHA14, FGFR2, RP11-384L8.2, SORL1, ADAR, EEF2K, RPRD2, NPM1P51, LNPEP, ATP2B4, RPS26P8, HNRNPA1P23, ATF7IP, CALM2P2, ZDHHC23, NDUFB4P3, ATP8B1, ASH1L, PHC3,
WASL, AC079834.1, KLHL14, SMG7, RNF213, FBXO34, ZNF737, HIVEP2, RAI2, AC005041.11, TC2N, AC107983.4, CDH1, MSLN, SOX17, TNS3, NEO1, GTF2I, NLRX1, EIF4E3, XIAP, ITGB8, RP11-7D5.2, UBE2H, FTH1P7,
ZNF251, CTPS2, MKRN1, TBC1D5, RP11-255E6.5, BEND3, EIF4A2, GLRX5, AFTPH, ASXL2, ZBTB44, MYO6, MAP3K1, TBL1XR1, CIITA, NELFE, THSD4, CPSF6, ZNF503, C20orf202, CP, ZNF770, TMEM87B, MSL2, KMT5B,
CH17-184J24.1, MBOAT1, LY75, OMP, ELOCP21, SFT2D2, AFDN, ZNF252P, IQGAP1, ZNF664, RP11-301M17.2, DDR1, SUSD6, ST6GAL1, LINGO4, KLK10, GOLM2, LPP, CFB, VCPIP1, CXXC5, CDC42EP4, RPL32P31, CDC42EP3P1, IDH2,
ZNF518A, TP53INP1, CTD-2022H16.3, RP13-15M17.1, HOMER2, ALDH1B1, KIAA1671, CDK14, BMPR2, ZNF740, AC003989.3, SLC12A9, KLK11, MAL2, PTPRU, KRT8P35, AKR1C7P, TPMTP1, PLXDC2, GPR25, ZNF12, HAND1, RP11-507K12.1, RNF150, AC005740.4,
RASA4CP, ATP6V1B1, SPG11, ALDH5A1, PTGS1, SOS1, GBP4, PIK3CA, USP53, RP11-141C7.2, BEND7, SDC3, VPS13C, ZFP92, BIRC6, HID1, MTND2P2, MRTFB, STON2, ZNF800, SLC11A2, CCER2, TCEA3, ZNF148, ZNF264
